Organism: Caenorhabditis elegans
Source: WormEnrichr library Coexpression Predicted GO Biological Process 2018
Set type: genes predicted for the term from their co-expression with genes already linked to it

Genes (114):
- smo-1 (Small ubiquitin-related modifier)
- his-72 (Histone H3.3 type 2)
- lin-37 (uncharacterized protein)
- ung-1 (Uracil-DNA glycosylase)
- lin-66 (GATA-type domain-containing protein)
- vps-72 (Vacuolar protein sorting-associated protein 72 homolog)
- sms-2 (Phosphatidylcholine:ceramide cholinephosphotransferase 2)
- ceh-38 (Homeobox protein ceh-38;One cut domain family member)
- sftb-6 (Splicing factor 3B subunit 6-like protein)
- pcn-1 (Proliferating cell nuclear antigen)
- dss-1 (putative 26S proteasome complex subunit dss-1)
- lin-53 (putative histone-binding protein lin-53)
- fndc-1 (FUN14 domain-containing protein fndc-1)
- saps-1 (Serine/threonine-protein phosphatase 6 regulatory subunit)
- rnp-3 (RRM domain-containing protein)
- hmg-1.1 (HMG box domain-containing protein)
- kin-10 (Casein kinase II subunit beta)
- copz-1 (putative coatomer subunit zeta)
- apc-11 (Anaphase-promoting complex subunit 11)
- top-1 (DNA topoisomerase 1)
- tba-1 (Tubulin alpha chain)
- alg-2 (Protein argonaute-1)
- cyb-1 (G2/mitotic-specific cyclin-B1)
- lgg-1 (Protein lgg-1)
- pap-1 (Poly(A) polymerase)
- F22B5.10 (Calcium load-activated calcium channel homolog)
- mrg-1 (Mortality factor related protein 1)
- bir-1 (Chromosomal passenger complex protein bir-1)
- snr-3 (Sm domain-containing protein;putative small nuclear ribonucleoprotein Sm D1)
- ceh-39 (Homeobox protein ceh-39)
- taf-10 (Transcription initiation factor TFIID subunit 10)
- ntl-2.1 (NOT2/NOT3/NOT5 C-terminal domain-containing protein)
- elof-1 (Transcription elongation factor 1 homolog)
- flwr-1 (Calcium channel flower)
- sam-4 (BLOC-1-related complex subunit 5)
- snr-1 (Small nuclear ribonucleoprotein Sm D3)
- lsy-2 (Zinc finger protein lsy-2)
- dpff-1 (Zinc finger protein dpff-1)
- rbm-22 (Pre-mRNA-splicing factor RBM22)
- flh-3 (FLYWCH transcription factor 3)
- hmg-1.2 (High mobility group protein 1.2)
- sdn-1 (Syndecan;putative syndecan)
- ubc-18 (Ubiquitin-conjugating enzyme E2 ubc-18)
- cir-1 (CBF1-interacting co-repressor CIR N-terminal domain-containing protein)
- snr-4 (putative small nuclear ribonucleoprotein Sm D2)
- hel-1 (Spliceosome RNA helicase DDX39B homolog)
- F33H2.3 (Acidic leucine-rich nuclear phosphoprotein 32-related protein 1)
- rpa-2 (Replication protein A C-terminal domain-containing protein)
- mig-14 (Protein wntless homolog)
- unc-37 (Transcription factor unc-37)
- mis-12 (uncharacterized protein)
- rsp-8 (RNA-binding protein;RRM domain-containing protein)
- rsp-4 (putative splicing factor, arginine/serine-rich 4)
- set-1 (Histone-lysine N-methyltransferase set-1;SET domain-containing protein)
- bra-1 (MYND-type domain-containing protein)
- acin-1 (SAP domain-containing protein)
- pola-1 (DNA polymerase)
- F54E7.9 (N-terminal methionine N(alpha)-acetyltransferase NatE)
- mdt-18 (Mediator of RNA polymerase II transcription subunit 18)
- ham-3 (SWI/SNF chromatin-remodeling accessory subunit 1)
- gnrr-2 (G-protein coupled receptors family 1 profile domain-containing protein)
- uaf-2 (RNA-binding protein;Splicing factor U2AF 35 kDa subunit)
- egl-18 (Putative transcription factor egl-18)
- mec-8 (RRM domain-containing protein)
- nono-1 (NOPS domain-containing protein;RRM domain-containing protein)
- gei-4 (BZIP domain-containing protein)
- lin-65 (ML domain-containing protein;RING-type domain-containing protein;uncharacterized protein)
- rsp-2 (putative splicing factor, arginine/serine-rich 2)
- cdl-1 (Histone RNA hairpin-binding protein)
- F49C12.11 (Translation machinery-associated protein 7 homolog)
- mdf-2 (HORMA domain-containing protein;Mitotic spindle assembly checkpoint protein MAD2A)
- snfc-5 (SWI/SNF Subunit INI1 DNA binding domain-containing protein)
- snu-13 (Small nuclear ribonucleoprotein associated homolog 13)
- dhhc-1 (Palmitoyltransferase)
- ash-2 (B30.2/SPRY domain-containing protein;Set1/Ash2 histone methyltransferase complex subunit ash-2)
- rnp-7 (U1 small nuclear ribonucleoprotein 70 kDa)
- jmjd-2 (Lysine-specific demethylase 4)
- mag-1 (Protein mago nashi homolog)
- dpy-30 (Dosage compensation protein dpy-30)
- cfim-1 (Cleavage and polyadenylation specificity factor subunit 5)
- mog-3 (Pre-mRNA-splicing factor CWC25 homolog)
- ned-8 (Ubiquitin-like protein NEDD8)
- tipn-1 (Protein TIPIN homolog)
- ztf-11 (Zinc finger protein ztf-11)
- rbx-1 (RING-box protein 1)
- prp-40 (Pre-mRNA-processing factor 40 homolog B;WW domain-containing protein ZK1098.1)
- ubc-3 (UBC core domain-containing protein;UBIQUITIN_CONJUGAT_2 domain-containing protein)
- cdt-1 (CDT1 Geminin-binding domain-containing protein)
- ran-1 (GTP-binding nuclear protein ran-1)
- ceh-21 (Homeobox protein ceh-21)
- hlh-2 (Helix-loop-helix protein hlh-2)
- nrde-3 (Nuclear RNAi defective-3 protein)
- fox-1 (Sex determination protein fox-1)
- pbrm-1 (Bromo domain-containing protein;HMG box domain-containing protein)
- snrp-3 (U1 small nuclear ribonucleoprotein C)
- swsn-1 (SANT domain-containing protein;SWI/SNF complex subunit SMARCC2;SWIRM-assoc_1 domain-containing protein)
- rsp-6 (putative splicing factor, arginine/serine-rich 6)
- sorf-1 (Suppressor of organelle fusion 1)
- spr-3 (Suppressor of presenilin protein 3)
- hsb-1 (Heat shock factor-binding protein 1)
- dlc-1 (Dynein light chain 1, cytoplasmic)
- cks-1 (Cyclin-dependent kinases regulatory subunit)
- bud-31 (Protein BUD31 homolog)
- sex-1 (Steroid hormone receptor family member cnr14)
- rpb-7 (DNA-directed RNA polymerase II subunit RPB7)
- pph-6 (Serine/threonine-protein phosphatase 6 catalytic subunit)
- cyb-3 (G2/mitotic-specific cyclin-B3)
- swan-1 (WD_REPEATS_REGION domain-containing protein)
- asd-1 (RRM domain-containing protein)
- arf-1 (ADP-ribosylation factor 1-like 2)
- Y48A6B.3 (Putative H/ACA ribonucleoprotein complex subunit 2-like protein)
- mdt-19 (Mediator of RNA polymerase II transcription subunit 19)
- hrpa-1 (Heterogeneous nuclear ribonucleoprotein A1)
- snr-6 (putative small nuclear ribonucleoprotein E)

Gene set: regulation of alternative mRNA splicing, via spliceosome (GO:0000381)
